Organism: Mus musculus
Source: Gene Ontology annotations
Aspect: biological process
Evidence codes: IDA direct assay; IEA electronic annotation; IGI genetic interaction; IMP mutant phenotype

Genes annotated directly (13):
- Bmpr1a (bone morphogenetic protein receptor, type 1A): acts upstream of or within, IMP PMID:16556916
- Fmn1 (formin 1): acts upstream of or within, IMP PMID:17554679
- Gdf5 (growth differentiation factor 5): acts upstream of or within, IMP PMID:17085896; IMP PMID:8145850
- Hotair (HOX transcript antisense RNA (non-protein coding)): acts upstream of or within, IMP PMID:25909911 | involved in, IMP PMID:25909911
- Hoxd10 (homeobox D10): acts upstream of or within, IGI with Hoxd9 PMID:10642795
- Hoxd9 (homeobox D9): acts upstream of or within, IGI with Hoxd10 PMID:10642795
- Pitx1 (paired-like homeodomain transcription factor 1): acts upstream of or within, IMP PMID:10049363; IMP PMID:10101115; IDA PMID:15621531; IDA PMID:16989801
- Ptch1 (patched 1): acts upstream of or within, IMP PMID:9262482
- Sall1 (spalt like transcription factor 1): acts upstream of or within, IGI with Sall3 PMID:19168674 | involved in, IEA
- Sall3 (spalt like transcription factor 3): acts upstream of or within, IGI with Sall1 PMID:19168674 | involved in, IEA
- Tfap2b (transcription factor AP-2 beta): involved in, IMP PMID:21829553
- Twist1 (twist basic helix-loop-helix transcription factor 1): acts upstream of or within, IMP PMID:10700192
- Zbtb16 (zinc finger and BTB domain containing 16): acts upstream of or within, IMP (results in morphogenesis of hindlimb) PMID:10835630

Further genes annotated to more specific terms (34):
- Aff3 (AF4/FMR2 family, member 3)
- Alx3 (aristaless-like homeobox 3)
- Alx4 (aristaless-like homeobox 4)
- Bmp4 (bone morphogenetic protein 4)
- Chd7 (chromodomain helicase DNA binding protein 7)
- Ctnnb1 (catenin beta 1)
- Dicer1 (dicer 1, ribonuclease type III)
- Fgf4 (fibroblast growth factor 4)
- Fgf8 (fibroblast growth factor 8)
- Gnas (GNAS complex locus)
- Gpc3 (glypican 3)
- Large1 (LARGE xylosyl- and glucuronyltransferase 1)
- Lmbr1 (limb region 1)
- Lrp6 (low density lipoprotein receptor-related protein 6)
- Mecom (MDS1 and EVI1 complex locus)
- Med1 (mediator complex subunit 1)
- Mir23a (microRNA 23a)
- Msx1 (msh homeobox 1)
- Msx2 (msh homeobox 2)
- Notch1 (notch 1)
- Osr1 (odd-skipped related transcription factor 1)
- Osr2 (odd-skipped related 2)
- Pitx2 (paired-like homeodomain transcription factor 2)
- Rarb (retinoic acid receptor, beta)
- Rarg (retinoic acid receptor, gamma)
- Rpgrip1l (Rpgrip1-like)
- Rspo2 (R-spondin 2)
- Shh (sonic hedgehog signaling molecule)
- Smarca4 (SWI/SNF related, matrix associated, actin dependent regulator of chromatin, subfamily a, member 4)
- Tbx3 (T-box 3)
- Tbx4 (T-box 4)
- Trp63 (transformation related protein 63)
- Wnt3 (WNT family member 3)
- Wnt7a (WNT family member 7A)

GO term: hindlimb morphogenesis
The process in which the anatomical structures of the hindlimb are generated and organized.
Identifier: GO:0035137
Parent terms: is a limb morphogenesis
Child terms with annotated genes: embryonic hindlimb morphogenesis (35); post-embryonic hindlimb morphogenesis (2)
